Non-medullary thyroid carcinoma
Homo sapiens, Human Phenotype Ontology gene annotations

Identifier: HP:0040198
Synonyms: Nonmedullary thyroid carcinoma; Thyroid cancer, nonmedullary
Parent terms: is a Thyroid carcinoma

Genes with this phenotype in their diseases (6):
- NRAS (NRAS proto-oncogene, GTPase): thyroid cancer, nonmedullary, 2 (OMIM:188470)
- MINPP1 (multiple inositol-polyphosphate phosphatase 1): thyroid cancer, nonmedullary, 2 (OMIM:188470)
- HABP2 (hyaluronan binding protein 2): Thyroid Cancer, Nonmedullary, 5 (OMIM:616535)
- SRGAP1 (SLIT-ROBO Rho GTPase activating protein 1): thyroid cancer, nonmedullary, 2 (OMIM:188470)
- HRAS (HRas proto-oncogene, GTPase): thyroid cancer, nonmedullary, 2 (OMIM:188470)
- NKX2-1 (NK2 homeobox 1): Thyroid Carcinoma, Nonmedullary 1 (OMIM:188550)
